# CTCF retinal pigment epithelial cell hg19

Organism: Homo sapiens
Source: Enrichr library ENCODE TF ChIP-seq 2015
Set type: target genes near binding peaks of a transcription factor in ChIP experiments
Resource: http://genome.ucsc.edu/ENCODE/downloads.html

Genes (2356):
AAAS, AADAT, AANAT, AARS2, ABCA15P, ABCA17P, ABCA2, ABCA3, ABCB7, ABCC10, ABCD2, ABCD4, ABCE1, ABHD3, ABHD5, ABHD8, ABI1, ABLIM3, ABR, ACAD8, ACAT1, ACBD5, ACBD6, ACBD7, ACCS,
ACER2, ACKR3, ACOT13, ACP2, ACTL8, ACVR1C, ACYP2, ADAM17, ADAM32, ADAMTS9, ADCK5, ADCY1, ADCYAP1, ADD2, ADGRG3, ADISSP, ADPRM, ADPRS, ADRA1B, ADSS2, AFDN-DT, AFF1, AFMID, AGAP2-AS1, AGBL3,
AGFG1, AGO1, AHCY, AHCYL1, AIF1L, AJUBA, AKAP1, AKAP12, AKR1B1, ALAD, ALCAM, ALDH3A2, ALDH5A1, ALDH7A1, ALG10, ALG13, ALG5, ALG6, ALKBH2, ALKBH4, ALKBH5, ALOXE3, ALPL, AMDHD1, AMFR,
AMIGO3, ANAPC2, ANAPC7, ANGPT2, ANK3, ANKH, ANKIB1, ANKK1, ANKRD10, ANKRD13D, ANKRD17, ANKRD18DP, ANKRD2, ANKRD20A5P, ANKRD31, ANKRD39, ANKRD46, ANKRD52, ANKRD6, ANKRD63, ANKS6, ANO3, ANP32B, ANTXR1, ANXA2P2,
ANXA2R, ANXA7, AOX1, AP2A2, AP4B1, AP4E1, APBA3, APBB1, APBB2, API5, APOO, AQP3, AQR, ARF4, ARHGAP22, ARHGAP24, ARHGAP29, ARHGAP40, ARHGAP5, ARHGEF16, ARHGEF2, ARHGEF39, ARID5A, ARL2, ARL2-SNX15,
ARL4A, ARL8B, ARMC5, ARMH1, ARPC1A, ARPC3, ARPP19, ARRB1, ARSA, ARSK, ARV1, ASAH1, ASB6, ASB8, ASF1A, ASNS, ASNSD1, ATAD1, ATAD2B, ATF7IP, ATG16L1, ATM, ATMIN, ATN1, ATP10D,
ATP5ME, ATP5MJ, ATP6V0D1, ATP6V0E2, ATP6V1D, ATP6V1G2, ATP7A, ATP8B5P, ATPAF2, ATXN1, ATXN3, ATXN7L1, AURKAIP1, AXDND1, AXIN1, B3GALNT2, B3GALT4, B3GLCT, B4GALNT1, B4GALT3, B9D1, BACC1, BACE1, BACE2, BACH2,
BAG1, BAK1, BARX2, BATF2, BAZ1B, BBS1, BBS10, BBS12, BBS5, BCAS4, BCL2L1, BCL2L13, BCL7C, BCRP2, BDH2, BECN1, BEND3, BICDL3P, BICRA, BIK, BIRC2, BIRC3, BLM, BMP1, BMPER,
BMPR1B, BNC2, BNIP1, BNIP3L, BOD1L1, BOLA3, BOLA3-DT, BOLL, BORCS5, BPGM, BPTF, BRAT1, BRD7, BRWD1, BRWD3, BTBD1, BTBD17, BTBD18, BTC, BTD, BTN2A1, BUB3, BYSL, C12orf56, C15orf40,
C1GALT1, C1orf115, C1orf210, C1orf220, C1orf52, C1QBP, C1QL4, C1R, C1RL, C1S, C20orf96, C2CD3, C2CD4A, C2CD4B, C2CD5, C5orf15, C6orf147, C6orf89, C7orf57, C8orf34, CA13, CAB39, CAB39L, CABCOCO1, CABP1,
CACNG7, CAD, CADM1, CAGE1, CALB2, CALHM5, CAMK2D, CAMLG, CAMTA2, CAND1, CAPN1, CAPN5, CAPZA2, CARM1, CARNMT1, CASD1, CASP10, CASP2, CASP3, CASP7, CASTOR3P, CATIP, CATSPER4, CATSPERD, CATSPERG,
CATSPERT, CAV1, CBLC, CBLL1, CBLN2, CBR4, CCBE1, CCDC142, CCDC144A, CCDC144BP, CCDC144CP, CCDC144NL, CCDC148, CCDC149, CCDC163, CCDC175, CCDC178, CCDC184, CCDC59, CCDC6, CCDC63, CCDC7, CCDC83, CCDC87, CCDC88A,
CCND1, CCNL2, CCNT1, CCPG1, CCR1, CCZ1, CCZ1B, CD274, CD300A, CD55, CD80, CD82, CD8A, CDC25B, CDC27, CDC37L1, CDC42BPG, CDC42SE1, CDC73, CDCA7, CDCA8, CDH11, CDH2, CDH9, CDK17,
CDK20, CDK5RAP3, CDK8, CDKN2A, CDKN2AIP, CDKN2B, CDKN3, CDS2, CEBPA, CEBPB, CELF1, CELF2, CELF5, CEMIP2, CENPA, CENPF, CEP104, CEP120, CEP135, CEP57L1, CERCAM, CES3, CETN4P, CFAP206, CFAP251,
CFAP58, CFAP68, CFAP69, CFAP90, CGB1, CGB2, CGRRF1, CHAC2, CHCHD5, CHD1L, CHD9, CHGB, CHLSN, CHMP5, CHN1, CHRNA7, CHRNB1, CHST11, CIAO3, CIB2, CILK1, CIMIP2C, CISD3, CISH, CLCF1,
CLDN1, CLDN6, CLGN, CLOCK, CLPB, CLTA, CLTB, CLU, CLUHP3, CLUL1, CLXN, CNIH1, CNNM3, CNNM4, CNOT10, CNPY1, COA1, COBLL1, COCH, COG2, COG3, COG8, COIL, COL21A1, COL6A4P1,
COL8A2, COMMD2, COMMD6, COMTD1, COPS4, COPS8, COQ10A, COQ10B, COQ2, CORO1C, COX15, COX6C, COX7B, COXFA4L3, CPE, CPEB3, CPNE3, CPNE4, CPSF1, CPT1B, CRACR2A, CRB2, CRBN, CREB3L4, CREBBP,
CREG2, CREM, CRIPT, CRISPLD1, CRKL, CRLF3, CRYBB2P1, CSDE1, CSK, CSPP1, CSRNP3, CSTF2, CSTF3, CT62, CTNNA2, CTPS1, CTR9, CUL5, CUX1, CX3CL1, CXADR, CXCL2, CXCL3, CXCL5, CXorf58,
CYB561D1, CYB5A, CYB5R4, CYP51A1, CYP7B1, CYREN, CYRIB, DAB1, DAB2, DAGLA, DAPK1, DAPK3, DAZAP2, DBNDD1, DCC, DCLRE1B, DCTN1, DCUN1D4, DDN, DDOST, DDX10, DDX18, DDX20, DDX46, DDX47,
DDX52, DDX6, DECR1, DECR2, DEF6, DEF8, DEMA1, DENND4B, DENND6B, DENR, DEPP1, DET1, DFFB, DGAT1, DGAT2, DGKD, DHRS13, DHRS4, DHRS7, DHX34, DHX8, DIAPH1, DIP2B, DIRC3, DMAC2,
DNAAF1, DNAH11, DNAJC11, DNAJC9, DNLZ, DNM1, DNMBP, DNMT3A, DNPH1, DOC2GP, DOCK6, DOP1A, DPEP3, DPH2, DPH7, DPP8, DPP9, DPY19L1, DPYSL3, DRAM1, DRC2, DTD1, DTD2, DTWD2, DUSP11,
DUSP12, DUSP18, DYNC2H1, DYNC2I1, DYNLL1, DYNLT5, EARS2, ECD, ECE2, ECHDC2, ECI1, EDAR, EDN1, EDN2, EEF1AKMT2, EEF2K, EFCAB13, EFHD1, EHD1, EHD2, EHD3, EI24, EID2, EID2B, EIF1B,
EIF2B4, EIF2D, EIF2S1, EIF3G, EIF4EBP3, EIF5B, ELAPOR2, ELAVL4, ELMO2, ELMOD2, ELOVL2, ELOVL7, ELP6, EMID1, EML3, EML5, ENDOG, ENOSF1, ENOX1, EOGT, EOLA2, EOMES, EP300, EP400, EPB41L4A-AS1,
EPDR1, EPHA1, EPHB1, EPRS1, ERAP1, ERLIN2, ERMN, ERMP1, ERP29, ESPL1, ESS2, ETS2, EXD1, EXD3, EXOG, EXOSC1, EXOSC6, EXT2, EXTL3, F2R, F5, FA2H, FABP5, FADS1, FAF1,
FAF2, FAM111A, FAM120A, FAM124A, FAM131C, FAM133B, FAM149B1, FAM161B, FAM162A, FAM171A2, FAM181B, FAM193B, FAM199X, FAM220A, FAM221A, FAM222A, FAM225A, FAM225B, FAM234B, FAM241B, FAM32A, FAM3C, FAM43A, FAM47E-STBD1, FAM50B,
FAM66B, FAM66C, FAM66D, FAM76A, FAM8A1, FANCI, FARP1, FARS2, FASN, FBLN1, FBXL21P, FBXL7, FBXL8, FBXL9P, FBXO34, FBXO4, FBXO42, FBXO43, FBXO46, FBXO47, FBXO6, FBXO7, FBXW5, FCHO2, FDX1,
FGD6, FGF7, FGFBP2, FGFR4, FHIP2A, FIBCD1, FIBP, FITM2, FLJ13224, FLJ25363, FLJ33065, FLJ40852, FLJ43390, FLJ45983, FLNB, FLRT3, FLT3LG, FMC1, FMNL2, FNDC1, FNTB, FOXA3, FOXB1, FRA10AC1, FRAS1,
FRG1, FRG1BP, FRMD4B, FRMD5, FRS3, FRY, FSD1L, FTSJ3, FUCA1, FUT2BP, FUZ, FXN, FXR1, FXR2, FXYD7, FYN, FYTTD1, GAA, GAB1, GABPB2, GADL1, GAL3ST4, GALK1, GALNT11, GALNT14,
GALNT16, GALNT18, GALNT4, GALT, GAPVD1, GATA6, GATAD1, GATB, GCHFR, GDE1, GDF15, GDF6, GDPD1, GDPD2, GEMIN4, GFER, GFM1, GGACT, GGNBP1, GGT7, GH2, GHITM, GINS4, GJC3, GLB1L3,
GLIPR1L1, GLIPR1L2, GLOD4, GLOD5, GLTP, GLUD2, GMFB, GMPS, GNAI1, GNAS, GNPDA2, GNPTAB, GOLM1, GOLPH3L, GON7, GOSR1, GOT2, GPAT4, GPATCH2, GPCPD1, GPKOW, GPR156, GPR160, GPR3, GPR37L1,
GPRC5A, GPRC5B, GPRIN1, GPX8, GRAMD1C, GREB1L, GRIA4, GRIK4, GRIN2C, GRIN3A, GRIN3B, GRK2, GRK4, GRM1, GRPR, GSS, GSTA4, GSTM1, GSTP1, GSTZ1, GTF2F1, GTF2I, GTPBP10, GTPBP4, GUCY1B1,
GUCY2EP, GUK1, GULP1, GUSBP1, GUSBP4, GYG1, GYS1, H1-1, H3C2, H4C4, H6PD, HAAO, HACD1, HACL1, HADHA, HADHB, HAPLN2, HAUS6, HAUS7, HAX1, HBEGF, HBQ1, HCG11, HCG25, HDAC11,
HDDC3, HEATR5A, HEATR6, HEBP2, HECTD2, HECW2, HEXIM2, HGF, HIBCH, HIC1, HIF1AN, HINT1, HINT3, HIVEP3, HLCS, HM13, HMGB3P1, HMGN4, HMOX1, HMSD, HNRNPK, HNRNPLL, HNRNPU, HNRNPUL1, HOATZ,
HOMER3, HOOK2, HOXA5, HOXC10, HPD, HROB, HS1BP3, HS3ST1, HS3ST3B1, HSBP1L1, HSD17B11, HSD17B6, HSD3B7, HSD52, HSDL1, HSF2, HSPA2, HSPA4L, HSPH1, HTR1E, HTR7, HYAL3, HYCC1, HYCC2, IARS1,
IBA57, IDH3G, IDI2-AS1, IER2, IER3, IFFO1, IFI27L2, IFI35, IFITM2, IFT38, IFT46, IGBP1, IGF1, IGF1R, IGFBP5, IGSF9, IL12A, IL1RAP, IL6R, IL6ST, ILF2, ILK, IMP4, INKA2, INO80D,
INPP5E, INSIG2, INSYN2B, INTS1, INTS14, INTS3, IPO13, IPO9, IQCC, IQGAP2, IRAG1-AS1, IRAK2, IRAK4, IRF9, ISG20, ITGA1, ITGA10, ITGA6, ITGB3, ITM2C, ITPK1, ITPR2, IVNS1ABP, IZUMO4, JADE1,
JADE2, JAK2, JDP2, JRK, KANK1, KAT2B, KAT5, KAT6B, KATNBL1, KCNA4, KCNC1, KCNF1, KCNH1, KCNH4, KCNIP4, KCNJ11, KCNJ5-AS1, KCNJ6, KCNK5, KCNT1, KCNV1, KCTD12, KCTD18, KCTD19, KCTD6,
KDELR1, KDF1, KDM3B, KHDC1, KHDRBS3, KHK, KIAA1191, KIAA1328, KIF20B, KIF21A, KIF22, KIF26B, KIF9-AS1, KIFAP3, KIFBP, KITLG, KIZ, KLHDC9, KLHL27, KLHL3, KMT5A, KNL1, KRI1, KRIT1, KRT15,
KRT17, KRT20, KRT7, KRTAP1-1, KRTCAP2, KRTCAP3, KY, LAMA2, LAMA3, LAMB2, LAMC2, LAMC3, LAMTOR1, LATS2, LBX2, LCN10, LDB1, LENG1, LEO1, LHFPL5, LIMK2, LIN54, LIN7B, LIN9, LINC00240,
LINC00254, LINC00323, LINC00466, LINC00482, LINC00574, LINC01465, LINC02389, LINC02716, LINC02875, LINC02913, LIX1, LMBR1L, LMBRD1, LMO1, LMOD1, LMTK2, LOC100009676, LOC100125556, LOC100128071, LOC100128164, LOC100129662, LOC100130581, LOC100130890, LOC100130950, LOC100130987,
LOC100131060, LOC100131067, LOC100131366, LOC100132273, LOC100132352, LOC100190940, LOC100268168, LOC100272228, LOC100287042, LOC100287616, LOC100288069, LOC100288181, LOC100288198, LOC100293516, LOC100335030, LOC100499194, LOC100499227, LOC100505478, LOC100505549, LOC100505676, LOC100505795, LOC100505826, LOC100506343, LOC100506385, LOC100506474,
LOC100506649, LOC100506714, LOC100506746, LOC100506776, LOC100506866, LOC100507064, LOC100507246, LOC100507250, LOC100507373, LOC100616668, LOC100630918, LOC100631378, LOC100652791, LOC113230, LOC145783, LOC147804, LOC148413, LOC150776, LOC152217, LOC153469, LOC158572, LOC254100, LOC255512, LOC283050, LOC283104,
LOC283194, LOC284276, LOC284801, LOC285375, LOC285626, LOC285954, LOC286002, LOC286190, LOC338739, LOC339803, LOC340037, LOC340544, LOC386597, LOC388796, LOC388906, LOC389247, LOC389634, LOC400752, LOC401463, LOC401588, LOC439949, LOC439990, LOC440117, LOC440288, LOC440356,
LOC63930, LOC643650, LOC644246, LOC644838, LOC645212, LOC645431, LOC646278, LOC648691, LOC727710, LOC728066, LOC728084, LOC728723, LOC729156, LOC729966, LOC730668, LOC84989, LOH12CR2, LPGAT1, LPIN3, LRIF1, LRRC15, LRRC20, LRRC36, LRRC42, LRRC4C,
LRRC59, LRRC71, LRRC75A, LRRC8C, LRRC8C-DT, LRRTM3, LRRTM4, LRWD1, LSM11, LSM4, LUC7L2, LXN, LYPD6, LYRM9, MACC1, MACROH2A2, MAIP1, MALL, MAML2, MAN2A1, MAN2A2, MAN2C1, MAP2, MAP2K1, MAP2K7,
MAP3K20, MAP3K5, MAP3K6, MAP4K2, MAP4K4, MAP4K5, MAP6D1, MAP7, MAPK1, MAPK14, MAPK1IP1L, MAPK8IP3, MAPKBP1, MAPT, MARCHF3, MARCHF5, MARCHF7, MARVELD2, MAST1, MAT2A, MAT2B, MATK, MAU2, MB, MB21D2,
MBD1, MBD2, MCFD2, MCIDAS, MCL1, MCM10, MCM3AP-AS1, MDC1, MDM2, MDP1, MEAF6, MECR, MED11, MED12L, MED17, MED23, MED4, MELTF, MELTF-AS1, MEST, MESTIT1, METAP1, METTL2A, METTL2B, METTL5,
MFSD11, MGAT2, MGC2752, MGC72080, MICAL1, MICAL3, MICU3, MIEN1, MIF4GD, MINDY2, MIPEP, MIR100HG, MIR1281, MIR130A, MIR1322, MIR138-1, MIR145, MIR152, MIR155HG, MIR1915, MIR197, MIR22, MIR2277, MIR3185, MIR3188,
MIR330, MIR3648-1, MIR3687, MIR3939, MIR449C, MIR4515, MIR4521, MIR4645, MIR636, MIR663A, MIS18BP1, MISO1, MKNK1, MKNK2, MLLT10P1, MLLT11, MLNR, MMAA, MMACHC, MMP10, MMP14, MN1, MND1, MNMIP1, MOB1B,
MOB3A, MOB3B, MOGS, MORF4L2, MORN4, MOV10, MOXD1, MPP2, MPPED2, MREG, MRGPRF, MRM3, MRPL12, MRPL16, MRPL17, MRPL19, MRPL34, MRPL38, MRPL39, MRPL52, MRPL58, MRPS2, MRPS30, MRPS33, MS4A15,
MSL1, MSN, MT1DP, MTCH2, MTDH, MTERF1, MTFP1, MTHFD1L, MTHFS, MTMR6, MTMR9, MTNAP1, MTNR1B, MTRES1, MUS81, MYC, MYCBP, MYCBPAP, MYH10, MYH7B, MYO18A, MYO1B, MYO1D, MYO3A, MYO5A,
MYO5B, MYRF, MYSM1, MZT2A, MZT2B, N4BP2, NAA20, NAA80, NABP2, NADK2, NAE1, NAPB, NBN, NBPF10, NCBP2, NCBP3, NCEH1, NCKAP1, NCKIPSD, NCOA3, NCOA4, NCOR1, NCSTN, NDC1, NDST3,
NDUFA6, NDUFAB1, NDUFAF4, NDUFAF6, NDUFB10, NDUFB11, NDUFB3, NDUFB7, NDUFV1, NECAP2, NEDD4, NEFL, NEK5, NELFA, NEURL3, NEXMIF, NFE2, NFE2L3, NFKBIA, NFKBIL1, NFS1, NFU1, NHLRC1, NID1, NIP7,
NIPAL3, NIPSNAP2, NKAPD1, NKIRAS1, NLE1, NLRX1, NMB, NME1, NME1-NME2, NMT2, NMU, NMUR1, NOB1, NOC3L, NOL11, NOL7, NOL9, NOM1, NOMO1, NOP10, NOP14, NOTUM, NOXA1, NPHP4, NPNT,
NPPC, NPY1R, NPY2R, NR2C1, NR4A3, NR6A1, NRG2, NRIP2, NRTN, NSG2, NSMCE1, NSMCE4A, NTHL1, NTRK1, NTRK2, NTS, NUCB1, NUCKS1, NUDCD2, NUDT17, NUDT22, NUDT3, NUP107, NUP43, NUP50,
NUS1, NXN, NXPH1, NXPH3, OAT, OCIAD2, OCLN, OCRL, ODAD1, ODAD3, OLFML3, OMA1, OPA1, OR2L13, OR51E2, OS9, OSBPL7, OSGEPL1, OTUD3, OTX2, OVCA2, OXR1, OXTR, P2RX4, P2RY2,
P3H2, P4HA1, P4HA3, P4HTM, PABIR1, PABPC4, PAFAH2, PAGR1, PAIP2, PAK1, PAK6, PALM3, PANK2, PARK7, PARL, PARM1, PARP1, PARP16, PARP3, PBLD, PCCB, PCDH15, PCDHA10, PCDHA12, PCDHAC1,
PCDHB10, PCDHB13, PCDHB5, PCDHB7, PCDHGA11, PCDHGA12, PCDHGA2, PCDHGA4, PCDHGA6, PCDHGB1, PCDHGB3, PCDHGB7, PCGEM1, PCGF5, PCGF6, PCNA, PCNX1, PCP4, PCSK5, PCTP, PDCD11, PDCL3, PDE3B, PDE4A, PDGFD,
PDGFRL, PDRG1, PDS5A, PDS5B, PDSS2, PDXK, PDZD9, PEG10, PELI1, PELI2, PF4V1, PFDN4, PGAM1, PGAP4, PGM2, PHAX, PHKG1, PHLDA1, PHTF2, PIERCE2, PIGC, PIGF, PIGH, PIGO, PIH1D1,
PIH1D2, PIK3IP1, PIN1, PINK1, PIP5K1C, PIPOX, PIR, PISD, PKHD1L1, PKIG, PKN3, PKNOX2, PLA2G3, PLAAT4, PLAGL2, PLCB2, PLCB3, PLCXD2, PLEKHJ1, PLPP3, PLPP6, PLPPR5, PLXNB3, PMPCB, PNPLA4,
PODNL1, POFUT1, POFUT3, POLDIP3, POLH, POLM, POLR1F, POLR2C, POLR2D, POLR2H, POLR2J, POLR2J3, POLR2J4, POLR3A, POLR3B, POLR3E, POMK, POMT2, PON3, POP1, POU2AF3, POU2F1, PPA2, PPARD, PPARG,
PPIB, PPIF, PPIL4, PPIL6, PPM1F, PPME1, PPOX, PPP1CA, PPP1CB, PPP1R14A, PPP1R21, PPP1R9A, PPP2CB, PPP4R2, PPP4R3B, PPP6C, PPT1, PRAME, PRCD, PRDM1, PRDM5, PRDX3, PRDX5, PRH1-PRR4, PRICKLE3,
PRIM1, PRIMPOL, PRKAA1, PRKAB1, PRKAB2, PRKAG1, PRKCA, PRKCG, PRKCQ, PRODH, PRPF18, PRPF40B, PRPF6, PRPSAP1, PRR14, PRR14L, PRR16, PRRC2C, PRSS30P, PRSS48, PRSS50, PRTFDC1, PSD3, PSMA1, PSMB4,
PSMB7, PSMC3IP, PSMD11, PSMD13, PSMD3, PSMD6, PSMD8, PSMD9, PSMG2, PTGER1, PTGS2, PTH2R, PTP4A1, PTP4A2, PTPN18, PTPN9, PTPRE, PTPRK, PTPRM, PTPRU, PUS7L, PXDC1, PXK, PXN, PXYLP1,
PYGO2, PYROXD1, QDPR, QRFP, QSER1, R3HCC1, RAB11A, RAB11FIP2, RAB12, RAB14, RAB1A, RAB21, RAB24, RAB27B, RAB2B, RAB32, RAB3IP, RAB5B, RAB5IF, RAB6A, RABGGTA, RABIF, RAD51D, RADIL, RALGAPA1,
RANGAP1, RAPGEF3, RARS1, RASGEF1C, RASGRF2, RASGRP1, RAX, RBBP6, RBM10, RBM15B, RBM17, RBM19, RBM45, RBM48, RBM5-AS1, RBPJL, RCAN2, RCC2, RCOR3, REEP5, RELT, REPS1, RERG, RETREG2, REV1,
REX1BD, REXO2, RFFL, RFK, RGMB, RGPD5, RGPD8, RGS20, RGS22, RGS7BP, RGS9, RHCG, RHOC, RHOJ, RHOT1, RHOT2, RIDA, RIF1, RIMS1, RINT1, RIOK1, RMDN1, RND1, RND3, RNF123,
RNF141, RNF144A, RNF146, RNF150, RNF152, RNF214, RNF215, RNF216, RNF216P1, RNF217-AS1, RNF224, RNF39, RNF43, RNF6, RNF7, RNLS, RNU4ATAC, ROM1, ROMO1, ROR1, ROR2, RORA, RP1L1, RP9, RP9P,
RPGR, RPIA, RPL10A, RPL10L, RPL11, RPL22L1, RPL23AP82, RPL24, RPL26, RPL26L1, RPL29, RPL36, RPL36A, RPL36A-HNRNPH2, RPL38, RPL39L, RPL5, RPLP0, RPP14, RPP40, RPRM, RPS15, RPS19, RPS20, RPS26,
RPS3, RPS3A, RPS4X, RPSA, RRAGA, RRP1, RRP12, RRP8, RRS1, RSAD1, RSBN1L, RSF1, RSL24D1, RSPH3, RSPH4A, RSPO2, RTN4R, RUBCN, RUFY2, RUFY4, RUSC2, RWDD3, RWDD4, S1PR3, SAAL1,
SACK1D, SAE1, SAMD10, SAR1B, SARAF, SAT1, SAXO5, SBK2, SCAF11, SCAF8, SCAI, SCAP, SCARA5, SCARNA2, SCG2, SCN2A, SCN3A, SCNN1G, SCO1, SCO2, SCRN2, SDC1, SDHAP3, SDHD, SEC14L1,
SEC31A, SEC62, SECISBP2L, SELENOT, SELL, SEMA3E, SEMA3F, SEMA3G, SEMA5B, SEPTIN2, SERTAD2, SETD1A, SETDB1, SF3A3, SFI1, SGCE, SGCZ, SGF29, SGK1, SGO2, SGPL1, SGSM3, SGTA, SH3BGRL3, SH3GL1,
SH3GLB1, SH3PXD2A, SH3RF1, SHBG, SHC4, SHOC2, SHTN1, SIPA1, SIRT3, SIRT4, SKIC3, SLAIN2, SLC11A2, SLC12A2, SLC13A2, SLC13A5, SLC14A2, SLC16A12, SLC16A14, SLC16A9, SLC19A1, SLC19A2, SLC20A1, SLC22A17, SLC25A18,
SLC25A22, SLC25A37, SLC25A38, SLC25A4, SLC25A44, SLC25A48, SLC25A5-AS1, SLC25A51, SLC26A6, SLC27A2, SLC29A3, SLC2A11, SLC2A8, SLC30A10, SLC30A4, SLC30A5, SLC30A9, SLC31A2, SLC35A1, SLC35B2, SLC35B4, SLC35G2, SLC36A1, SLC37A2, SLC37A4,
SLC38A11, SLC38A4, SLC39A1, SLC39A3, SLC44A3, SLC46A3, SLC48A1, SLC4A9, SLC5A10, SLC60A2, SLC61A1, SLC66A1LP, SLC6A15, SLC9A4, SLC9A5, SLC9A8, SLCO4C1, SLITRK6, SMARCC2, SMARCD1, SMCO4, SMCP, SMIM12, SMIM13, SMIM29,
SMIM7, SMIM8, SMPD2, SMPDL3B, SMTNL2, SNAI3-AS1, SNAPC5, SNAPIN, SNAR-G1, SNAR-G2, SNAR-I, SNHG11, SNHG20, SNHG7, SNORA17A, SNORA52, SNORD111B, SNORD115-47, SNORD124, SNORD1C, SNORD50A, SNORD50B, SNRNP40, SNRPD1, SNRPE,
SNX10, SNX16, SNX17, SNX18, SNX19, SNX2, SNX7, SOCS2, SOCS5, SOFU1, SORCS2, SORL1, SPAST, SPATA20, SPATA2L, SPATA6L, SPATS2, SPATS2L, SPECC1, SPEF1, SPEF2, SPG11, SPINK2, SPMIP4, SPOCD1,
SPOCK1, SPOPL, SPRYD4, SPRYD7, SPSB4, SPTB, SPTSSB, SRGAP1, SRGAP3, SRM, SRP9, SRRM3, SRSF10, SRSF3, SRSF4, SRSF8, SRSF9, SRXN1, SSBP1, SSBP4, SSNA1, ST13, ST3GAL5, ST6GALNAC2, ST6GALNAC5,
STAG1, STAG2, STAM2, STAMBPL1, STARD10, STARD3, STARD8, STAU2, STEAP1, STEAP1B, STEAP2, STIM2, STIP1, STK17B, STK32A, STK4, STMP1, STOML1, STPG2, STXBP3, STYK1, SUFU, SUGCT, SUGT1, SUGT1P3,
SULF2, SUMF2, SUPT3H, SV2B, SVIL, SVIP, SWAP70, SYCE3, SYCP2L, SYN3, SYNM, SYNRG, SYS1, SYS1-DBNDD2, TAB1, TACR1, TADA1, TADA2B, TAF12, TAF1B, TAF1C, TAFA2, TAFA4, TAMM41, TARS2,
TBC1D14, TBC1D2, TBC1D20, TBC1D25, TBC1D9B, TBPL1, TBPL2, TBX1, TBX21, TBX6, TCAM1P, TCHP, TCTN3, TDRD7, TDRKH, TEDC1, TEF, TEN1, TEN1-CDK3, TEX26, TEX261, TFAM, TFAP4, TFIP11, TFPI2,
TGFB1, TGFBI, TGM2, THAP2, THAP8, THEM6, THOC2, THOC5, THSD1P1, THSD7A, THUMPD1, THYN1, TIAM1, TICAM2, TIGD4, TIMCC, TIMM8B, TIMP2, TIPARP-AS1, TIPRL, TK1, TLCD1, TLCD5, TLE3, TLL2,
TLR1, TLR10, TLR6, TM2D3, TM7SF3, TMBIM1, TMBIM4, TMBIM6, TMC4, TMC5, TMC7, TMCO1, TMCO6, TMED1, TMED3, TMED8, TMEM105, TMEM106A, TMEM106C, TMEM116, TMEM134, TMEM135, TMEM150C, TMEM170A, TMEM179B,
TMEM18, TMEM184A, TMEM192, TMEM208, TMEM219, TMEM221, TMEM223, TMEM230, TMEM243, TMEM272, TMEM44, TMEM51, TMEM51-AS1, TMEM65, TMOD4, TMPRSS12, TMT1B, TMTC4, TMX1, TMX4, TNFRSF10A, TNFRSF10A-DT, TNFRSF11A, TNFRSF21, TNFSF12,
TNFSF12-TNFSF13, TNIP2, TNR, TNS1, TOM1, TOMM20L, TOMM22, TOMM6, TOMM7, TONSL, TOR2A, TOR4A, TOX4, TP53, TP53BP1, TP53BP2, TP53I11, TPD52L1, TPGS2, TPH2, TPM1, TPPP3, TPR, TPST1, TPTE2P1,
TPTE2P6, TRA2B, TRAF1, TRAF3IP2, TRAF6, TRAM1, TRAM1L1, TRAPPC11, TRAPPC3, TRAPPC5, TRAPPC6A, TREX1, TRIB2, TRIB3, TRIM14, TRIM3, TRIM61, TRIOBP, TRMO, TRO, TRPC4AP, TRPM7, TRPT1, TSC2, TSC22D3,
TSEN2, TSFM, TSLIG3C, TSPAN16, TSPAN6, TSSK3, TSSK6, TTC27, TTC33, TTC5, TTC7B, TTLL4, TTPAL, TTYH1, TUBB2A, TUBBP5, TUBG1, TUBGCP5, TUBGCP6, TUFM, TWSG1, TXNRD1, TYSND1, U2AF1, UBA6-DT,
UBAC1, UBASH3B, UBE2E1, UBE2L6, UBE2O, UBE3D, UBFD1, UBL7, UBQLN4, UBR2, UBR7, UBTD2, UBXN2B, UBXN4, UFL1, ULBP1, ULK3, UNC5B, UNC5C, UNC79, UQCC2, UQCRC1, UQCRQ, USP15, USP2,
USP38, USP4, USPL1, UTP23, UTP25, UTP6, VCF1, VCF2, VEZT, VGLL2, VIRMA, VPS13A, VPS13C, VPS13D, VPS18, VPS25, VPS35L, VPS36, VPS37D, VPS4A, VPS8, VRK2, VSIR, VTA1, VTI1A,
WDFY3-AS2, WDR19, WDR33, WDR41, WDR70, WFDC10A, WIF1, WIPF2, WRAP73, WRNIP1, XKR5, XKR8, XPNPEP3, XPO5, XPR1, XTBD1, XYLB, YDJC, YJU2, YKT6, YLPM1, YME1L1, YTHDC2, YTHDF2, ZBBX,
ZBTB11, ZBTB33, ZBTB39, ZBTB45, ZC3H10, ZC3H12C, ZC3H13, ZC3H7A, ZC3H7B, ZC4H2, ZCCHC14, ZCCHC17, ZCCHC4, ZCCHC9, ZDHHC1, ZDHHC16, ZDHHC18, ZDHHC5, ZDHHC6, ZEB2, ZFAND4, ZFC3H1, ZFP36L1, ZFP64, ZNF114,
ZNF140, ZNF180, ZNF212, ZNF219, ZNF221, ZNF23, ZNF25, ZNF256, ZNF266, ZNF268, ZNF280A, ZNF280C, ZNF282, ZNF3, ZNF319, ZNF337, ZNF34, ZNF341, ZNF346, ZNF354A, ZNF354B, ZNF385A, ZNF398, ZNF416, ZNF417,
ZNF419, ZNF425, ZNF436-AS1, ZNF462, ZNF490, ZNF502, ZNF503, ZNF503-AS2, ZNF525, ZNF527, ZNF548, ZNF554, ZNF555, ZNF559, ZNF559-ZNF177, ZNF568, ZNF576, ZNF585A, ZNF585B, ZNF589, ZNF593, ZNF594, ZNF600, ZNF605, ZNF607,
ZNF611, ZNF620, ZNF627, ZNF638, ZNF670, ZNF670-ZNF695, ZNF674, ZNF691, ZNF697, ZNF70, ZNF701, ZNF746, ZNF75D, ZNF761, ZNF765, ZNF767P, ZNF772, ZNF783, ZNF786, ZNF804B, ZNF814, ZNF829, ZNF83, ZNF835, ZNF841,
ZNF843, ZNF883, ZNHIT6, ZRANB2, ZSCAN12, ZSCAN21
